# ALDH7A1

Organism: Homo sapiens
Source: Harmonizome dataset Pathway Commons Protein-Protein Interactions
Set type: interacting protein
Association: protein-protein associations from low-throughput or high-throughput protein-protein interaction data
Measurement: association by data aggregation

aldehyde dehydrogenase 7 family, member A1. The protein encoded by this gene is a member of subfamily 7 in the aldehyde dehydrogenase gene family. These enzymes are thought to play a major role in the detoxification of aldehydes generated by alcohol metabolism and lipid peroxidation. This particular member has homology to a previously described protein from the green garden pea, the 26g pea turgor protein. It is also involved in lysine catabolism that is known to occur in the mitochondrial matrix. Recent reports show that this protein is found both in the cytosol and the mitochondria, and the two forms likely arise from the use of alternative translation initiation sites. An additional variant encoding a different isoform has also been found for this gene. Mutations in this gene are associated with pyridoxine-dependent epilepsy. Several related pseudogenes have also been identified. [provided by RefSeq, Jan 2011] (NCBI Entrez Gene Database, 501)

Genes (124):
ECHS1 PYCR2 SERBP1 CAPNS1 LDHB PGD GLA PA2G4 FERMT2 AMBRA1 AFG3L2 EIF3A NAMPT DCAF17 DCAF5 UFC1 DCAF11 CNOT10 GANAB YWHAQ TARS1 EIF5 YWHAH FKBP4 NANS
UFM1 CNOT8 EPS8 G6PD YWHAG HNRNPM LARP1 PPP1CA DCAF1 PDIA4 SEPTIN9 P4HB DDX3X PABPC1 VIM GABARAPL2 UBC ASNS CNOT11 CKB LTA4H UBA5 SCPEP1 CNOT3 PRKAA1
DDX21 PRKDC TBCB SRM ALDH2 RC3H1 HADH SARS1 FARSB COPA YWHAE GMPS NEDD8 PKM ETFA DDA1 RC3H2 HSP90B1 RECQL5 ADSL CAPN2 PDIA6 ALDH9A1 COPB2 STK24
PDCD6IP APP ILF2 SLC1A5 HSD17B4 RACK1 CNOT2 SFXN1 CBR1 PHB2 WDTC1 MCM2 CNOT9 ESD YBX1 HADHA CAND1 PCBP2 ZCCHC3 YBX3 LARS1 STOML2 CNOT12 HMGB3 MOV10
SND1 SHMT2 NRBF2 CNOT1 IGF2BP3 UPF1 PGM1 HNRNPC LAP3 PABPC4 IGF2BP1 RBMX IGF2BP2 CNOT7 CNOT6L DHX30 PSMD2 DDB2 PGK1 GSTO1 ANKFY1 DDB1 IDH3A WARS1

Link: http://www.ncbi.nlm.nih.gov/gene/501
